PE(20:5(5Z,8Z,11Z,14Z,17Z)/P-18:1(11Z))
Homo sapiens, Harmonizome dataset HMDB Metabolites of Enzymes

Link: http://www.hmdb.ca/metabolites/HMDB09479
Set type: metabolite
Association: protein-metabolite associations by manual literature curation
Measurement: association by literature curation

Genes (42):
- PISD (phosphatidylserine decarboxylase)
- PLA2G2E (phospholipase A2 group IIE)
- PLA2G4A (phospholipase A2 group IVA)
- NAPEPLD (N-acyl phosphatidylethanolamine phospholipase D)
- PEMT (phosphatidylethanolamine N-methyltransferase)
- ATP8B1 (ATPase phospholipid transporting 8B1)
- PLA2G6 (phospholipase A2 group VI)
- PLTP (phospholipid transfer protein)
- ATP11A (ATPase phospholipid transporting 11A)
- PLD1 (phospholipase D1)
- ATP11C (ATPase phospholipid transporting 11C (ATP11C blood group))
- PEBP4 (phosphatidylethanolamine binding protein 4)
- PLD4 (phospholipase D family member 4)
- PLSCR3 (phospholipid scramblase 3)
- PLA2G1B (phospholipase A2 group IB)
- CEPT1 (choline/ethanolamine phosphotransferase 1)
- PLSCR2 (phospholipid scramblase 2)
- PEBP1 (phosphatidylethanolamine binding protein 1)
- ATP9A (ATPase phospholipid transporting 9A)
- ATP8B2 (ATPase phospholipid transporting 8B2)
- ATP8B3 (ATPase phospholipid transporting 8B3)
- PLD3 (phospholipase D family member 3)
- PLSCR1 (phospholipid scramblase 1)
- ATP8A1 (ATPase phospholipid transporting 8A1)
- ATP10A (ATPase phospholipid transporting 10A (putative))
- PLSCR4 (phospholipid scramblase 4)
- ATP8A2 (ATPase phospholipid transporting 8A2)
- PLA2G12B (phospholipase A2 group XIIB)
- ATP8B4 (ATPase phospholipid transporting 8B4 (putative))
- ATP10D (ATPase phospholipid transporting 10D (putative))
- PLA2G10 (phospholipase A2 group X)
- PLSCR5 (phospholipid scramblase family member 5)
- PLA2G2F (phospholipase A2 group IIF)
- ATP11B (ATPase phospholipid transporting 11B (putative))
- PLA2G4B (phospholipase A2 group IVB)
- PLA2G2D (phospholipase A2 group IID)
- PLD2 (phospholipase D2)
- SELENOI (selenoprotein I)
- PLA2G3 (phospholipase A2 group III)
- ATP10B (ATPase phospholipid transporting 10B (putative))
- ABHD4 (abhydrolase domain containing 4, N-acyl phospholipase B)
- PLA2G5 (phospholipase A2 group V)
